Organism: Bos taurus
Source: Gene Ontology annotations
Aspect: biological process
Evidence codes: IEA electronic annotation

Genes annotated directly (1):
- NFKBIZ (NFKB inhibitor zeta): involved in, IEA

GO term: B cell receptor apoptotic signaling pathway
An extrinsic apoptotic signaling pathway initiated by the cross-linking of an antigen receptor on a B cell.
Identifier: GO:1990117
Synonyms: B cell receptor extrinsic apoptotic signaling pathway
Parent terms: is a B cell receptor signaling pathway; is a extrinsic apoptotic signaling pathway; part of B cell apoptotic process
